Organism: Homo sapiens
Source: miEAA, GO Annotations indirect mature

microRNAs (66):
hsa-miR-106a-5p, hsa-miR-106b-5p, hsa-miR-1234-3p, hsa-miR-1296-3p, hsa-miR-1304-3p, hsa-miR-150-5p, hsa-miR-17-5p, hsa-miR-186-3p, hsa-miR-1915-3p, hsa-miR-20a-5p, hsa-miR-20b-5p, hsa-miR-302a-3p, hsa-miR-302b-3p, hsa-miR-302c-3p, hsa-miR-302d-3p, hsa-miR-302e, hsa-miR-3151-5p, hsa-miR-3180, hsa-miR-3180-3p, hsa-miR-3196, hsa-miR-3665, hsa-miR-372-3p, hsa-miR-373-3p, hsa-miR-3934-5p, hsa-miR-4258,
hsa-miR-4269, hsa-miR-4438, hsa-miR-4695-3p, hsa-miR-4707-3p, hsa-miR-4726-3p, hsa-miR-4731-5p, hsa-miR-4740-3p, hsa-miR-4772-3p, hsa-miR-498-5p, hsa-miR-5001-3p, hsa-miR-5089-5p, hsa-miR-512-3p, hsa-miR-519d-3p, hsa-miR-520a-3p, hsa-miR-520b-3p, hsa-miR-520c-3p, hsa-miR-520d-3p, hsa-miR-520e-3p, hsa-miR-520g-3p, hsa-miR-520h, hsa-miR-526b-3p, hsa-miR-5589-5p, hsa-miR-619-5p, hsa-miR-6504-3p, hsa-miR-6506-5p,
hsa-miR-6511b-5p, hsa-miR-657, hsa-miR-6715b-5p, hsa-miR-6736-3p, hsa-miR-6764-5p, hsa-miR-6778-3p, hsa-miR-6791-3p, hsa-miR-6811-5p, hsa-miR-6816-5p, hsa-miR-6829-3p, hsa-miR-6836-3p, hsa-miR-6840-3p, hsa-miR-6890-3p, hsa-miR-7107-5p, hsa-miR-7151-3p, hsa-miR-93-5p

microRNA set: S-methylmethionine metabolic process (GO:0033477)
